viability: decreased (benomyl)
Saccharomyces cerevisiae S288C, Saccharomyces Genome Database phenotype annotations

Parent terms: is a viability: decreased

Genes whose perturbation gives this phenotype (1):
- BUB1 (protein kinase BUB1): null, classical genetics, rapid loss of viability PMID:18081426; reduction of function, classical genetics, rapid loss of viability; 55% inviable within 1 hour PMID:18081426
